decreased lymphoma incidence
Mus musculus, Mouse Genome Informatics, Mammalian Phenotype annotations of single-gene genotypes

less than the expected number of neoplasms characterized by a proliferation of malignant lymphocytes in lymphoid tissue in a specific population in a given time period

Identifier: MP:0010268
Synonyms: decreased lymphosarcoma incidence; decreased susceptibility to lymphoma; increased resistance to lymphoma
Parent terms: is a decreased classified tumor incidence

Genes whose perturbation gives this phenotype (3):
- Zfp871 (zinc finger protein 871): Zfp871<tm1a(EUCOMM)Wtsi>/Zfp871<+> PMID:34257081
- Cdkn1a (cyclin dependent kinase inhibitor 1A): Cdkn1a<tm1Led>/Cdkn1a<tm1Led> PMID:14647411
- Foxn1 (forkhead box N1): Foxn1<nu-str>/Foxn1<nu-str>
